# positive regulation of protein localization to chromatin

Organism: Xenopus laevis
Source: Gene Ontology annotations
Aspect: biological process
Evidence codes: ISS sequence or structural similarity

Any process that activates or increases the frequency, rate or extent of protein localization to chromatin.

Genes annotated directly (2):
- cdk9.L (cyclin-dependent kinase 9 L homeolog): acts upstream of or within, ISS
- cdk9.S (cyclin-dependent kinase 9 S homeolog): acts upstream of or within, ISS

Identifier: GO:0120187
Synonyms: positive regulation of protein localisation to chromatin
Parent terms: is a positive regulation of protein localization; is a regulation of protein localization to chromatin
Regulates: positively regulates protein localization to chromatin
